# chemical compound accumulation: increased (trehalose)

Organism: Saccharomyces cerevisiae S288C
Source: Saccharomyces Genome Database phenotype annotations

Genes whose perturbation gives this phenotype (31):
- ADE12 (adenylosuccinate synthase): null, classical genetics, 3.2-fold increase in the levels of trehalose in the null mutant PMID:40331943
- ATH1 (alpha,alpha-trehalase ATH1): null, classical genetics, glucose (20%), accumulates substantially higher levels of trehalose than wt; rapid accumulation sustained over a lo PMID:8633854
- CBK1 (serine/threonine protein kinase CBK1): null, classical genetics, glucose addition | stationary phase, increased trehalose levels before and after the addition of glucose PMID:11580836
- CDC28 (cyclin-dependent serine/threonine-protein kinase CDC28): conditional, classical genetics, increased accumulation of the storage carbohydrate, trehalose PMID:27203179
- DHH1 (DExD/H-box ATP-dependent RNA helicase DHH1): null, classical genetics, 25 times higher than wildtype PMID:19183481
- FAR11 (Far11p): null, classical genetics, glucose-replete | post-diauxic, significant increase in trehalose accumulation in the null mutant after glucose depletion during the PMID:38452140
- FAR8 (Far8p): null, classical genetics, glucose-replete | post-diauxic, significant increase in trehalose accumulation in the null mutant after glucose depletion during the PMID:38452140
- GPA2 (guanine nucleotide-binding protein subunit alpha): null, homozygous diploid, SLAD medium PMID:18622617; null, homozygous diploid, SLALD medium (50 uM ammonium sulfate, 0.05% glucose) PMID:18622617
- GPR1 (Gpr1p): null, homozygous diploid, SLAD medium PMID:18622617; null, homozygous diploid, SLALD medium (50 uM ammonium sulfate, 0.05% glucose) PMID:18622617
- HDA1 (histone deacetylase HDA1): null, classical genetics, methyl methanesulfonate, drastic increase in the levels of trehalose after MMS treatment PMID:33790287
- LRE1 (Lre1p): overexpression, classical genetics, glucose addition | stationary phase, increased trehalose and delayed glucose-induced mobilization PMID:11580836
- LSM1 (Lsm1p): null, classical genetics, 200 times higher than wildtype PMID:19183481
- MAL11 (alpha-glucoside permease): unspecified, classical genetics, significantly increases trehalose transport efficiency PMID:39590701
- MEP2 (ammonium permease MEP2): null, homozygous diploid, SLAD medium PMID:18622617; null, homozygous diploid, SLALD medium (50 uM ammonium sulfate, 0.05% glucose) PMID:18622617
- MSB3 (Rab GTPase-activating protein MSB3): null, classical genetics, significant increase in trehalose levels in the null mutant PMID:42033077
- MSN2 (stress-responsive transcriptional activator MSN2): overexpression, homozygous diploid, increased trehalose accumulation in industrial baker's yeast PMID:22451415
- NTH1 (alpha,alpha-trehalase NTH1): null, classical genetics, heat shock (46°C), pretreatment at 37 deg C for 30 min, followed by heat shock for 30 min; greater than 5-fold accumula PMID:18936161; null, classical genetics PMID:23597844; null, classical genetics, unable to utilize trehalose following the G1/S transition PMID:27203178; 3 more
- PAT1 (deadenylation-dependent mRNA-decapping factor PAT1): null, classical genetics, 25 times higher than wildtype PMID:19183481
- PPG1 (putative serine/threonine-protein kinase PPG1): null, classical genetics, glucose-replete | post-diauxic, significant increase in trehalose accumulation in the catalytically inactive mutant after glucose de PMID:38452140; null, classical genetics, glucose-replete | post-diauxic, significant increase in trehalose accumulation in the null mutant after glucose depletion during the PMID:38452140
- PPH21 (phosphoprotein phosphatase 2A catalytic subunit PPH21): null, classical genetics, glucose-replete | post-diauxic, significant increase in trehalose accumulation in the null mutant after glucose depletion during the PMID:38452140
- PTC3 (type 2C protein phosphatase PTC3): null, classical genetics, glucose-replete | post-diauxic, significant increase in trehalose accumulation in the null mutant after glucose depletion during the PMID:38452140
- RAS2 (Ras family GTPase RAS2): null, classical genetics PMID:3889915; null, classical genetics, early stationary, strong accumulation of trehalose in early stationary phase cells PMID:40924759
- RGI1 (Rgi1p): null, classical genetics PMID:20567505
- RGI2 (Rgi2p): null, classical genetics PMID:20567505
- RHO5 (Rho family GTPase RHO5): null, classical genetics, early stationary, strong accumulation of trehalose in early stationary phase cells PMID:40924759
- SIC1 (cyclin-dependent protein serine/threonine kinase inhibiting protein SIC1): overexpression, classical genetics, increased accumulation of the storage carbohydrate, trehalose PMID:27203178
- SIR2 (NAD-dependent histone deacetylase SIR2): null, classical genetics, stationary phase PMID:23159490
- SOD1 (superoxide dismutase SOD1): null, classical genetics, strong up-regulation of trehalose production, indicative of metabolic stress PMID:27656112
- TSL1 (trehalose 6-phosphate synthase/phosphatase complex subunit): unspecified, classical genetics, ethanol medium with nitrogen-limited conditions, 35% increase in intracellular trehalose content; increased further to 1.98-fold in the tsl1-V887A ss PMID:41699988
- UGP1 (UTP glucose-1-phosphate uridylyltransferase): overexpression, classical genetics, significantly upregulated trehalose levels PMID:33790287
- VPS64 (Vps64p): null, classical genetics, glucose-replete | post-diauxic, significant increase in trehalose accumulation in the null mutant after glucose depletion during the PMID:38452140

Parent terms: is a chemical compound accumulation: increased
